Organism: Mus musculus
Source: Gene Ontology annotations
Aspect: molecular function
Evidence codes: IEA electronic annotation; ISO sequence orthology; ISS sequence or structural similarity

Genes annotated directly (1):
- Cmtr2: enables, IEA; ISS; ISO

GO term: methyltransferase cap2 activity
Catalysis of the reaction: a 5'-end (N(7)-methyl 5'-triphosphoguanosine)-(2'-O-methyl-ribonucleoside)-(ribonucleotide) in mRNA or snRNA + S-adenosyl-L-methionine = a 5'-end (N(7)-methyl 5'-triphosphoguanosine)-(2'-O-methyl-ribonucleoside)-(2'-O-methyl-ribonucleotide) in mRNA or snRNA + S-adenosyl-L-homocysteine + H+. This activity catalyzes the methylation of the ribose on the second transcribed nucleotide of mRNAs and snRNAs.
Identifier: GO:0120550
Synonyms: cap2-MTase activity
Parent terms: is a O-methyltransferase activity; is a RNA methyltransferase activity
